# IRF1 (interferon regulatory factor 1)

Organism: Homo sapiens
Source: ChEA3 tissue library, other lower GI
Content: genes co-expressed with the factor in samples of this tissue

Co-expressed genes (300):
PIM1, JUNB, DUSP1, IL4R, CD74, PPP1R15A, HLA-E, SOCS3, NFKBIA, STAB1, ATF3, RGS1, LMNA, HLA-DRB1, SERPINB1, C1QB, C1QA, ARHGAP4, CSRNP1, ZFP36, VSIR, TMEM176B, EGR1, CIITA, CTSS,
TRIB1, NFKB2, BCL3, PDLIM3, CSF1R, FOS, MAP3K14, FOSB, CORO1A, GEM, CEBPD, IL10RA, MTHFR, C1QC, PLCB2, STAT3, IRF8, DES, C11orf96, IL32, HELZ2, TNFAIP3, TNFRSF1A, SLCO2B1, HLA-DPA1,
ACACB, ZC3H12A, NR4A1, HLA-C, ITIH5, UBA7, JAML, RASSF5, HLA-A, INPP5D, TMC8, AOC3, ICAM1, C7, PCSK7, HLA-B, PER1, HLA-DQB1, MYH11, TMEM176A, TAPBP, CD209, BHLHE40, AQP1, JUND,
GSDMD, SMYD1, PLN, CLEC10A, RALGDS, CCDC69, CNGA3, RP4-641G12.4, CCL11, ITPKC, GRB2, CFB, CXCL2, ALDOB, NCF4, METRNL, TAGLN, C3, ASB2, KLF2, ITGA7, SLC12A7, CORO7, DPT, IQCJ-SCHIP1,
EFHD2, ADH1B, HBEGF, MAP3K11, HCLS1, TNIP1, MCAM, DNASE1, TPM1, RELB, DUSP5, GRK2, CTSG, CD163L1, PLAC8, PLEKHM1P1, HLA-DPB1, OGDH, PTK2B, SEMA3B, WDFY4, HLA-DRA, EPSTI1, PPP1R16B, ARRB2,
CASP1, RP11-641D5.1, ITPKB, CPXM2, CNN1, SBNO2, CCL21, LCT, MAFK, ARHGAP9, CEBPB, PTGER4, BTG2, ARHGDIB, TNFRSF1B, TYMP, ACTG2, CCL2, PTPRE, PLIN3, LAPTM5, FERMT3, MVP, TNFRSF14, NR1H4,
PARVG, ADAMDEC1, CH507-42P11.8, EHD1, GTPBP1, TPSAB1, FGD2, ARHGAP27, CCN1, LGALS4, BNIP5, PECAM1, GNA11, CSF1, NR4A3, RCAN1, TPM2, C8G, PDE1B, CYCSP39, CSRP1, MYO1F, CPA3, TECPR1, HDC,
ABCC6, SIRPG, JUN, SELE, MGAT1, SYK, ALPI, MYO18A, PSD4, TTC24, CYTH4, LILRB5, MTTP, SLC6A4, PIM3, IFI30, NFKBIZ, OPTN, WAS, HKDC1, DCAF11, HLA-DOA, CST3, TMPRSS2, CORO2A,
TINAGL1, GPD1, SPI1, SLAMF7, JAK3, ARHGAP45, HMCN2, DEFA5, ZZEF1, FAM20C, THEMIS2, TNXB, ITGB2, DGKZ, VASP, TBC1D10C, STAT5A, SYNM, LCK, ITPK1, RASAL3, PRELID1, DEFA6, ABHD6, KDM5D,
GSDMB, PGPEP1, MYL6, MXD1, KLF4, BRI3, FGD3, ARHGAP30, ACE, NLRC5, FCGRT, UQCRC1, SIPA1, MAFF, MAN2B1, EHBP1L1, CES5A, LSP1, TUBB2A, ABHD17A, SYNPO, VAV1, SLC43A2, RP5-1009N12.1, TMC6,
VPREB1, PIPOX, MPP1, FABP2, CSK, GUCD1, SMPX, NFASC, DNASE1L3, SCARF1, TAGLN2, EPN1, ASS1, SELPLG, GPR17, RP11-761N21.2, CEBPE, SHBG, OAZ1, HPCAL1, MAPK3, CD5, SLC25A25, CD14, CD247,
RTP5, TAOK3, TNK2, DEF6, PRKCB, TRIM47, GALM, NCOA7, CLIC1, MIDN, DOC2B, FBXW5, HLA-F, LGALS2, DUSP3, TMBIM1, CD68, ANKS4B, KCNQ4, ACO2, SOD3, BST2, TRIP10, MORC4, INAVA
